# abnormal osteocyte lacunocanalicular system morphology

Organism: Mus musculus
Source: Mouse Genome Informatics, Mammalian Phenotype annotations of single-gene genotypes

any structural anomaly of the large network intercommunicating the lacunae and canaliculi which contain the osteocytes and their cytoplasmic processes within the mineralized bone matrix

Genes whose perturbation gives this phenotype (2):
- Dmp1 (dentin matrix protein 1): Dmp1<tm1Mis>/Dmp1<tm1Mis> PMID:18573980; Dmp1<tm1Mis>/Dmp1<tm1Mis> PMID:17033621
- Phex (phosphate regulating endopeptidase homolog, X-linked): Phex<Hyp>/Y PMID:18172553; Phex<tm1.2Mkd>/Y PMID:18172553

Further genes annotated to more specific terms (16):
Dspp, Gnptab, Notch3, Fndc5, Csf1r, Naca, Ifngr1, Csf1, Mbtps2, Col1a2, Klf10, Sost, Lrp4, Cxxc5, Col1a1, Suco

Identifier: MP:0030485
Synonyms: abnormal lacuno-canalicular system morphology; abnormal osteocyte lacuno-canalicular system morphology
Parent terms: is a abnormal bone structure
Child terms with annotated genes: abnormal osteocyte morphology (15); abnormal osteocyte lacuna morphology (6); abnormal osteocyte canaliculus morphology (3)
